Organism: Homo sapiens
Source: Enrichr library Rummagene signatures
Set type: gene sets mined from supplementary tables of open-access papers
Resource: https://rummagene.com/

Labelled up (138):
- ADAMTS16 (ADAM metallopeptidase with thrombospondin type 1 motif 16)
- ADGRB3 (adhesion G protein-coupled receptor B3)
- ADRA1D (adrenoceptor alpha 1D)
- ADRM1 (ADRM1 26S proteasome ubiquitin receptor)
- AKR1D1 (aldo-keto reductase family 1 member D1)
- AMH (anti-Mullerian hormone)
- ARFGAP1 (ARF GTPase activating protein 1)
- ARHGEF10L (Rho guanine nucleotide exchange factor 10 like)
- ARPP21 (cAMP regulated phosphoprotein 21)
- ARVCF (ARVCF delta catenin family member)
- AURKAIP1 (aurora kinase A interacting protein 1)
- B3GALT4 (beta-1,3-galactosyltransferase 4)
- BEST1 (bestrophin 1)
- BTN1A1 (butyrophilin subfamily 1 member A1)
- C2CD4A (C2 calcium dependent domain containing 4A)
- CABP4 (calcium binding protein 4)
- CACNA1H (calcium voltage-gated channel subunit alpha1 H)
- CACNA1I (calcium voltage-gated channel subunit alpha1 I)
- CCDC97 (coiled-coil domain containing 97)
- CCL2 (C-C motif chemokine ligand 2)
- CD177 (CD177 molecule)
- CDH23 (cadherin related 23)
- CDIPT (CDP-diacylglycerol--inositol 3-phosphatidyltransferase)
- CDX1 (caudal type homeobox 1)
- CRP (C-reactive protein)
- CRTC3 (CREB regulated transcription coactivator 3)
- CTDP1 (CTD phosphatase 1)
- CYP24A1 (cytochrome P450 family 24 subfamily A member 1)
- CYP7A1 (cytochrome P450 family 7 subfamily A member 1)
- DDAH2 (DDAH family member 2, ADMA-independent)
- DEAF1 (DEAF1 transcription factor)
- DLX2 (distal-less homeobox 2)
- DLX5 (distal-less homeobox 5)
- EDNRB (endothelin receptor type B)
- EFHD1 (EF-hand domain family member D1)
- EIF1B (eukaryotic translation initiation factor 1B)
- ETV3L (ETS variant transcription factor 3 like)
- FAM3D (FAM3 metabolism regulating signaling molecule D)
- FAT1 (FAT atypical cadherin 1)
- FNDC11 (fibronectin type III domain containing 11)
- FSTL5 (follistatin like 5)
- GP1BA (glycoprotein Ib platelet subunit alpha)
- GPER1 (G protein-coupled estrogen receptor 1)
- GPR75 (G protein-coupled receptor 75)
- GRIA4 (glutamate ionotropic receptor AMPA type subunit 4)
- GSTM2 (glutathione S-transferase mu 2)
- GXYLT2 (glucoside xylosyltransferase 2)
- HAPLN3 (hyaluronan and proteoglycan link protein 3)
- HJV (hemojuvelin BMP co-receptor)
- HOMER2 (homer scaffold protein 2)
- HTRA1 (HtrA serine peptidase 1)
- IL17C (interleukin 17C)
- INSM1 (INSM transcriptional repressor 1)
- IRF2 (interferon regulatory factor 2)
- JAKMIP3 (Janus kinase and microtubule interacting protein 3)
- KCNJ10 (potassium inwardly rectifying channel subfamily J member 10)
- KCNK2 (potassium two pore domain channel subfamily K member 2)
- KLHL1 (kelch like family member 1)
- KLHL10 (kelch like family member 10)
- LMTK3 (lemur tail kinase 3)
- LOXHD1 (lipoxygenase homology PLAT domains 1)
- LSM1 (LSM1 homolog, mRNA degradation associated)
- LY6H (lymphocyte antigen 6 family member H)
- MEGF10 (multiple EGF like domains 10)
- MEP1A (meprin A subunit alpha)
- MERTK (MER proto-oncogene, tyrosine kinase)
- MFNG (MFNG O-fucosylpeptide 3-beta-N-acetylglucosaminyltransferase)
- MFSD6L (major facilitator superfamily domain containing 6 like)
- MTSS2 (MTSS I-BAR domain containing 2)
- MUC16 (mucin 16, cell surface associated)
- MYBPC2 (myosin binding protein C2)
- NAP1L3 (nucleosome assembly protein 1 like 3)
- NGRN (neugrin, neurite outgrowth associated)
- NIPSNAP3A (nipsnap homolog 3A)
- NIPSNAP3B (nipsnap homolog 3B)
- NKX3-2 (NK3 homeobox 2)
- NOTCH4 (notch receptor 4)
- ODF1 (outer dense fiber of sperm tails 1)
- OLIG1 (oligodendrocyte transcription factor 1)
- OMP (olfactory marker protein)
- OXTR (oxytocin receptor)
- PARVA (parvin alpha)
- PCDH17 (protocadherin 17)
- PDGFB (platelet derived growth factor subunit B)
- PNMA5 (PNMA family member 5)
- POLR1C (RNA polymerase I and III subunit C)
- PPARGC1B (PPARG coactivator 1 beta)
- PPY (pancreatic polypeptide)
- PRIMA1 (proline rich membrane anchor 1)
- PRM3 (protamine 3)
- PRRT3 (proline rich transmembrane protein 3)
- PYY (peptide YY)
- PYY3 (peptide YY 3 (pseudogene))
- RASA4 (RAS p21 protein activator 4)
- RASA4B (RAS p21 protein activator 4B)
- RAVER2 (ribonucleoprotein, PTB binding 2)
- RFPL4B (ret finger protein like 4B)
- RFX8 (regulatory factor X8)
- RIMKLB (ribosomal modification protein rimK like family member B)
- RNF123 (ring finger protein 123)
- RNF186 (ring finger protein 186)
- RNPEPL1 (arginyl aminopeptidase like 1)
- RPL39L (ribosomal protein L39 like)
- RPLP0 (ribosomal protein lateral stalk subunit P0)
- RPLP0P6 (ribosomal protein lateral stalk subunit P0 pseudogene 6)
- RPS26 (ribosomal protein S26)
- RPS26P11 (ribosomal protein S26 pseudogene 11)
- SAMD5 (sterile alpha motif domain containing 5)
- SCN4A (sodium voltage-gated channel alpha subunit 4)
- SEC24C (SEC24 homolog C, COPII component)
- SH2D4A (SH2 domain containing 4A)
- SHISA2 (shisa family member 2)
- SLC4A3 (solute carrier family 4 member 3)
- SNX11 (sorting nexin 11)
- SOSTDC1 (sclerostin domain containing 1)
- SOWAHD (sosondowah ankyrin repeat domain family member D)
- SP2 (Sp2 transcription factor)
- SPAG8 (sperm associated antigen 8)
- SPARCL1 (SPARC like 1)
- SUN5 (Sad1 and UNC84 domain containing 5)
- SV2B (synaptic vesicle glycoprotein 2B)
- TBX19 (T-box transcription factor 19)
- TBX6 (T-box transcription factor 6)
- TECRL (trans-2,3-enoyl-CoA reductase like)
- TIGD3 (tigger transposable element derived 3)
- TMCC2 (transmembrane and coiled-coil domain family 2)
- TMEM182 (transmembrane protein 182)
- TMEM210 (transmembrane protein 210)
- TNFAIP6 (TNF alpha induced protein 6)
- TNFRSF17 (TNF receptor superfamily member 17)
- TOLLIP (toll interacting protein)
- TPPP3 (tubulin polymerization promoting protein family member 3)
- TPSAB1 (tryptase alpha/beta 1)
- TPSB2 (tryptase beta 2)
- TRIM72 (tripartite motif containing 72)
- TTC38 (tetratricopeptide repeat domain 38)
- VEGFD (vascular endothelial growth factor D)
- ZBTB7C (zinc finger and BTB domain containing 7C)

Set: PMC10066577-mmc4.xlsx-TableS3 GeneSets-VITD3 UP 5Days
Study: PMC10066577
